Organism: Homo sapiens
Source: miEAA, GO Annotations indirect mature

microRNAs (82):
- hsa-let-7f-5p
- hsa-miR-1183
- hsa-miR-203a-3p
- hsa-miR-548c-3p
- hsa-miR-373-3p
- hsa-miR-665
- hsa-miR-4668-3p
- hsa-miR-34a-5p
- hsa-miR-4482-5p
- hsa-miR-3926
- hsa-miR-485-5p
- hsa-miR-4779
- hsa-miR-377-5p
- hsa-miR-4695-5p
- hsa-miR-8073
- hsa-miR-4325
- hsa-miR-150-5p
- hsa-miR-335-5p
- hsa-miR-373-5p
- hsa-miR-140-5p
- hsa-miR-155-5p
- hsa-miR-32-5p
- hsa-miR-6516-5p
- hsa-miR-25-5p
- hsa-miR-5009-3p
- hsa-miR-1912-3p
- hsa-miR-7162-3p
- hsa-miR-6840-3p
- hsa-miR-221-5p
- hsa-miR-500a-5p
- hsa-miR-4478
- hsa-miR-4458
- hsa-let-7a-5p
- hsa-miR-372-5p
- hsa-miR-363-3p
- hsa-miR-4693-5p
- hsa-miR-1228-3p
- hsa-miR-6894-5p
- hsa-miR-371b-5p
- hsa-miR-653-5p
- hsa-miR-1295b-5p
- hsa-miR-4266
- hsa-miR-6884-5p
- hsa-miR-6086
- hsa-miR-3190-5p
- hsa-miR-3929
- hsa-miR-367-3p
- hsa-miR-7158-3p
- hsa-miR-658
- hsa-miR-7160-5p
- hsa-miR-501-5p
- hsa-miR-455-3p
- hsa-miR-548s
- hsa-miR-371a-5p
- hsa-miR-92a-3p
- hsa-miR-145-5p
- hsa-miR-125a-5p
- hsa-miR-98-5p
- hsa-miR-450a-5p
- hsa-miR-605-5p
- hsa-miR-146a-5p
- hsa-let-7d-5p
- hsa-miR-3130-5p
- hsa-miR-6499-3p
- hsa-miR-4537
- hsa-miR-25-3p
- hsa-miR-92b-3p
- hsa-miR-4500
- hsa-miR-3613-3p
- hsa-miR-7703
- hsa-miR-302d-3p
- hsa-let-7g-5p
- hsa-let-7b-5p
- hsa-let-7i-5p
- hsa-miR-202-3p
- hsa-miR-615-3p
- hsa-miR-223-3p
- hsa-miR-203b-3p
- hsa-let-7c-5p
- hsa-miR-106b-5p
- hsa-let-7e-5p
- hsa-miR-616-5p

microRNA set: ISGF3 complex (GO:0070721)
